Organism: Homo sapiens
Source: MSigDB 2026.2.Hs, GO molecular function

Members (10):
CYC1 CYP1A1 MT-CYB NQO2 TYRP1 UQCR10 UQCRC1 UQCRFS1 UQCRFS1P1 UQCRH

Set: GOMF_OXIDOREDUCTASE_ACTIVITY_ACTING_ON_DIPHENOLS_AND_RELATED_SUBSTANCES_AS_DONORS
oxidoreductase activity, acting on diphenols and related substances as donors
Exact source: GO:0016679
